GO term: cation channel complex
Species: Canis lupus familiaris
Database: Gene Ontology annotations
Description: An ion channel complex through which cations pass.
Identifier: GO:0034703
Parent terms: is a monoatomic ion channel complex
Child terms with annotated genes: intracellular cyclic nucleotide activated cation channel complex (6); calcium channel complex (53); potassium channel complex (78); sodium channel complex (25); proton-transporting ATP synthase complex (69); serotonin-activated cation-selective channel complex (6)
Aspect: cellular component
Evidence codes: IBA biological aspect of ancestor; IEA electronic annotation

Genes annotated directly: part of, IBA; IEA (5):
TRPC5, TRPC2, TRPC4, TRPC7, TRPC6

Genes annotated directly: part of, IEA (5):
- PKD2 (polycystin 2, transient receptor potential cation channel)
- PKD2L1 (polycystin 2 like 1, transient receptor potential cation channel)
- TRPC1 (transient receptor potential cation channel subfamily C member 1)
- TRPC3 (transient receptor potential cation channel subfamily C member 3)
- UNC80 (unc-80 homolog, NALCN channel complex subunit)

Further genes annotated to more specific terms (228):
A0A8I3NYX1, A0A8I3RTP7, A0A8I3RUV0, CACHD1, ATP5F1E, A0A8I3P3A2, KCNMB1, KCNF1, KCNA1, KCNA3, CNGA2, A0A8I3N0R2, FKBP1B, EFCAB9, KCNC3, E2RHH8, SCN5A, LRRC26, KCNIP1, A0A8I3P9E7, HTR3A, CACNG6, CACNA1I, KCNJ8, CACNG1,
LOC100683222, SCN8A, AMIGO1, SCN2A, KCNQ2, SCN9A, A0A8I3NZZ6, KCNA2, LOC478649, A0A8I3Q3V2, KCNV1, GRIK5, KCNJ3, CATSPER2, KCNB2, A0A8I3PT12, HTR3B, A0A8I3NUP2, A0A8I3N5P6, CATSPERZ, HCN4, LRRC38, RYR1, KCNB1, KCNC2,
ATP5PF, A0A8I3MQN7, LOC119866701, NALF1, ATP5F1C, A0A8I3P4I4, KCNMB3, ATP5MJ, SCN3A, A0A8I3NFJ8, LOC482600, SCN7A, KCNE5, A0A8I3P5G0, CACNA1D, MICU2, A0A8I3S4V2, ATP5PO, CACNB2, PKD1L1, LOC102156136, CNGB1, KCNC4, ATP5MG, KCNK4,
CACNG2, KCNMB2, CACNA1F, KCNE3, CNGB3, CATSPERB, A0A8I3NMI0, CTTN, CACNA1A, SMDT1, KCNC1, LOC102156885, KCNE2, RYR2, SCN11A, A0A8I3PYI8, A0A8I3P7K9, KCNQ1, CACNA1B, KCNAB2, CCDC51, KCNJ9, CACNA2D2, CATSPER3, LOC100855425,
DPP10, A0A8I3PYV1, ATP5F1D, A0A8I3QA49, KCNA4, SCN1A, ATP5MK, KCNA7, LRRC52, KCNS3, A0A8I3PXG0, A0A8I3RYY3, SLC5A3, KCNMA1, LOC100685007, SCNN1G, KCNMB4, NRROS, A0A8I3RZX0, CACNA1S, KCND3, ATP6, SCN1B, HTR3C, HCN3,
CATSPERH, CNGA3, SCNN1D, SCN3B, LOC610725, LOC102154486, A0A8I3MA15, CATSPER1, LOC608048, A0A8I3S1H3, A0A8I3P208, A0A8I3N4Z7, SCN4A, KCNAB3, KCNJ11, ATP5F1B, KCNIP3, CACNB4, A0A8I3N496, A0A8I3PFP3, HCN2, DPP6, A0A8I3NTN5, HSPA2, SCNN1A,
CACNA2D1, RYR3, LOC102151342, KCNQ3, LOC488101, KCND1, A0A8I3PM93, CACNG4, ABCC8, KCNIP4, KCNG1, KCND2, ATP8, ATP5MC3, A0A8I3MB71, KCNA5, CACNA1C, SCN2B, A0A8I3PUD1, SCN10A, A0A8I3Q3L5, CNGA4, A0A8I3RZC5, CACNA2D3, KCNH2,
TRPV6, CNTNAP2, KCNQ5, A0A8I3MKT0, CACNB1, CACNA1G, CNGA1, CACNA2D4, HTR3E, GRIK3, GRIK2, CATSPERG, A0A8I3RXW2, TRPV5, LOC119872230, MCUB, KCNG4, KCNIP2, MICU3, KCNS2, KCNQ4, CATSPER4, LRRC55, MICU1, HCN1,
KCNV2, ATP5MC1, KCNH1, LOC119867101, A0A8I3Q3T4, CACNB3, SESTD1, KCNG3, KCNA10, A0A8I3PC93, ABCB8, KCNA6, ATP5MC2, LOC102154372, KCNH5, ATP5ME, KCNAB1, CACNA1H, SCNN1B, CATSPERE, A0A8I3SBB6, KCNS1, MCU, CACNA1E, ATP5F1A,
AKAP6, A0A8I3NQ83, A0A8I3N318
